BMP8B (Homo sapiens): relations recorded in curated interaction databases

BMP8B interacts with ABL1 (IntAct) [PMID 17474147]; ADAMTS4 (BioGRID) [PMID 33961781]; BMP4 (HPRD) [PMID 11427739]; BTLA (BioGRID) [PMID 33961781]; CUL1 (IntAct/BioGRID) [PMID 21145461]; FEM1A (BioGRID) [PMID 33961781]; FIBIN (BioGRID) [PMID 33961781]; FYN (IntAct) [PMID 17474147]; GPIHBP1 (BioGRID) [PMID 33961781]; KLK15 (BioGRID) [PMID 33961781]; KLK5 (BioGRID) [PMID 33961781]; MFAP4 (BioGRID) [PMID 33961781]; MOV10 (BioGRID) [PMID 22658674]; NXF1 (BioGRID) [PMID 22658674]; OS9 (BioGRID) [PMID 33961781]; PDGFRA (BioGRID) [PMID 33961781]; PLAUR (IntAct/BioGRID) [PMID 28514442]; RIGI (BioGRID) [PMID 32513696]; SCGB2A2 (BioGRID) [PMID 33961781]; SHMT2 (BioGRID) [PMID 22658674]; SIRPD (BioGRID) [PMID 33961781]; TAFAZZIN (IntAct/BioGRID) [PMID 26186194, 28514442]; TOP3B (BioGRID) [PMID 35748872]; WFIKKN1 (IntAct) [PMID 21054789]; WFIKKN2 (IntAct) [PMID 21054789].